Organism: Caenorhabditis elegans
Source: WormBase phenotype annotations (part 1 of 2)
Further genes annotated only to more specific terms: 898

Genes whose perturbation gives this phenotype (1080):
- ints-4 (Integrator complex subunit 4/Protein SIEL C-terminal Ig-like domain-containing protein): (RNAi) WBPaper00064339
- cox-4: (RNAi) WBPaper00064339
- smg-2: (RNAi) WBPaper00064339
- rap-1: (RNAi) WBPaper00036019
- fat-6: (RNAi) WBPaper00030951
- cul-1: (RNAi) WBPaper00030951
- ned-8 (Ubiquitin-like protein NEDD8): (RNAi) WBPaper00064339
- F36A2.9: (RNAi) WBPaper00036019
- R186.3: (RNAi) WBPaper00030951
- hcp-4: (RNAi) WBPaper00030951
- cyl-1: (RNAi) WBPaper00036019
- sel-8: (RNAi) WBPaper00030951
- F58E10.8: (allele) WBPaper00040694
- lpd-6: (RNAi) WBPaper00030951
- hrg-13: (RNAi) WBPaper00030951
- eif-1.A: (RNAi) WBPaper00030951; (RNAi) WBPaper00036019
- tra-1: (RNAi) WBPaper00030951
- sos-1: (RNAi) WBPaper00030951
- B0412.6 (ncRNA): (RNAi) WBPaper00036019
- cdc-37 (Hsp90 chaperone protein kinase-targeting subunit;putative Hsp90 co-chaperone cdc37): (RNAi) WBPaper00030951
- lpd-2: (RNAi) WBPaper00030951
- C50F4.4: (RNAi) WBPaper00030951
- T10B5.3: (RNAi) WBPaper00030951
- vha-19: (RNAi) WBPaper00030951
- sec-11: (RNAi) WBPaper00036019
- mig-15: (RNAi) WBPaper00030951
- sre-48 (Serpentine Receptor, class E (Epsilon)): (RNAi) WBPaper00036019
- ceh-6: (RNAi) WBPaper00036019
- eva-1: (RNAi) WBPaper00064339
- nol-58: (RNAi) WBPaper00030951
- ptpn-22: (RNAi) WBPaper00036019
- mtm-1: (RNAi) WBPaper00035284; (RNAi) WBPaper00038317
- sqt-1: (allele) WBPaper00005747
- spp-1: (RNAi) WBPaper00036019
- spd-1: (RNAi) WBPaper00030951
- atp-2: (RNAi) WBPaper00030951
- act-3: (RNAi) WBPaper00030951
- K08F9.4: (RNAi) WBPaper00030951
- die-1: (RNAi) WBPaper00030951
- ruvb-2: (RNAi) WBPaper00030951; (RNAi) WBPaper00036019
- F26E4.4: (RNAi) WBPaper00030951
- pole-1: (RNAi) WBPaper00064339
- bli-3: (allele) WBPaper00005747
- mat-1: (RNAi) WBPaper00030951
- K09C8.2: (RNAi) WBPaper00036019
- rps-28: (RNAi) WBPaper00036019
- mrpl-51: (RNAi) WBPaper00030951
- rplp-0: (RNAi) WBPaper00064339
- tpxl-1: (RNAi) WBPaper00030951; (RNAi) WBPaper00036019
- map-2: (RNAi) WBPaper00030951
- ZK1127.4 (Protein BCCIP homolog): (RNAi) WBPaper00030951
- T07C4.3: (RNAi) WBPaper00036019
- mrpl-1: (RNAi) WBPaper00030951
- tent-5: (RNAi) WBPaper00064339
- adsl-1: (RNAi) WBPaper00030951; (RNAi) WBPaper00064339
- cct-5: (RNAi) WBPaper00030951; (RNAi) WBPaper00036019
- dohh-1: (RNAi) WBPaper00030951
- pmlr-1: (RNAi) WBPaper00030951
- Y47D9A.1: (RNAi) WBPaper00064339
- cpf-2 (RRM domain-containing protein): (RNAi) WBPaper00030951; (RNAi) WBPaper00036019
- oxa-1: (RNAi) WBPaper00030951
- evl-14 (Cnd1 domain-containing protein): (RNAi) WBPaper00030951
- T14B4.19: (allele) WBPaper00005747
- fars-1: (RNAi) WBPaper00030951
- cdc-6: (RNAi) WBPaper00030951
- gadr-4: (RNAi) WBPaper00030951
- cbd-1: (RNAi) WBPaper00030951
- hars-1: (RNAi) WBPaper00030951
- egl-43: (RNAi) WBPaper00030951; (RNAi) WBPaper00036019
- C49A1.1: (RNAi) WBPaper00030951
- ept-1 (EthanolaminePhosphoTransferase 1 homolog): (RNAi) WBPaper00064339
- C29F9.9 (DUF4708 domain-containing protein): (RNAi) WBPaper00030951
- fcp-1: (RNAi) WBPaper00064339
- dpy-8: (allele) WBPaper00005747
- scrm-1: (RNAi) WBPaper00036041
- arx-2: (RNAi) WBPaper00030951
- emc-2: (RNAi) WBPaper00030951
- unc-112: (RNAi) WBPaper00030951; (RNAi) WBPaper00036019
- Y54G11A.17: (RNAi) WBPaper00030951
- snx-3: (RNAi) WBPaper00064339
- ndab-1: (RNAi) WBPaper00030951
- capg-2 (CAP-G condensin subunit): (RNAi) WBPaper00030951
- dli-1: (RNAi) WBPaper00030951; (RNAi) WBPaper00036019
- mrps-18C: (RNAi) WBPaper00030951
- rpn-7: (RNAi) WBPaper00036019
- cchl-1: (RNAi) WBPaper00030951
- R02F2.7: (RNAi) WBPaper00030951; (RNAi) WBPaper00036019
- lin-7: (RNAi) WBPaper00030951
- teg-4: (RNAi) WBPaper00064339
- snr-2: (RNAi) WBPaper00030951
- utp-14: (RNAi) WBPaper00030951; (RNAi) WBPaper00036019
- uso-1: (RNAi) WBPaper00030951
- kin-21 (Tyrosine-protein kinase): (RNAi) WBPaper00030951
- T24C4.5 (DNA primase): (RNAi) WBPaper00030951
- zen-4 (Kinesin-like protein): (RNAi) WBPaper00036019
- npl-4.1: (RNAi) WBPaper00030951
- mog-7: (RNAi) WBPaper00030951; (RNAi) WBPaper00064339
- rpac-19: (RNAi) WBPaper00036019
- cox-6B: (RNAi) WBPaper00030951
- pkc-3: (RNAi) WBPaper00030951; (RNAi) WBPaper00005735
- ddx-23: (RNAi) WBPaper00036019
- rpb-8: (RNAi) WBPaper00030951
- exos-3 (Exosome complex component RRP40): (RNAi) WBPaper00030951; (RNAi) WBPaper00064339
- K04C2.2: (RNAi) WBPaper00030951
- F10E7.5: (RNAi) WBPaper00030951
- mel-32 (Serine hydroxymethyltransferase): (allele) WBPaper00003363
- tgs-1: (RNAi) WBPaper00064339
- tlf-1: (RNAi) WBPaper00064339
- gpr-1: (RNAi) WBPaper00030951; (RNAi) WBPaper00036019
- sur-2: (allele) WBPaper00038408
- daz-1: (RNAi) WBPaper00030951
- hpo-19: (RNAi) WBPaper00030951
- epc-1: (RNAi) WBPaper00030951
- apc-2 (Anaphase-promoting complex subunit 2): (RNAi) WBPaper00030951
- rab-5: (RNAi) WBPaper00030951; (RNAi) WBPaper00064339
- atg-3: (allele) WBPaper00042320
- F39B1.t1: (RNAi) WBPaper00006051
- wbp-2: (RNAi) WBPaper00030951
- rskn-1: (RNAi) WBPaper00036019
- pri-2 (DNA primase large subunit): (RNAi) WBPaper00030951; (RNAi) WBPaper00036019
- F26E4.14 (ncRNA): (RNAi) WBPaper00064339
- rps-18: (RNAi) WBPaper00030951
- fzy-1 (WD repeat-containing protein fzy-1): (RNAi) WBPaper00030951
- smo-1: (RNAi) WBPaper00036019; (RNAi) WBPaper00064339
- alh-6 (Aldehyde dehydrogenase domain-containing protein;L-glutamate gamma-semialdehyde dehydrogenase): (RNAi) WBPaper00030951
- ears-2: (RNAi) WBPaper00030951
- pal-1: (allele) WBPaper00004312; (RNAi) WBPaper00027745
- cpsf-4: (RNAi) WBPaper00036019
- cdc-48.3: (RNAi) WBPaper00030951
- spdl-1 (Spindly-like protein spdl-1): (RNAi) WBPaper00030951
- popl-7: (RNAi) WBPaper00030951
- gtf-2E1: (RNAi) WBPaper00030951
- dcaf-1: (RNAi) WBPaper00030951
- npp-20: (RNAi) WBPaper00030951
- mup-2: (RNAi) WBPaper00030951
- C30F12.2: (RNAi) WBPaper00064339
- zyg-9: (allele) WBPaper00039860
- eif-3.D: (RNAi) WBPaper00030951
- copz-1: (RNAi) WBPaper00030951
- usp-48: (RNAi) WBPaper00036019
- F25H2.14: (RNAi) WBPaper00030951
- mdt-15: (RNAi) WBPaper00030951
- K04G7.1: (RNAi) WBPaper00030951
- C50F4.12: (RNAi) WBPaper00030951
- let-19: (allele) WBPaper00048990
- kdin-1: (RNAi) WBPaper00030951
- hsp-1: (RNAi) WBPaper00030951
- syx-5: (RNAi) WBPaper00030951
- lin-41: (RNAi) WBPaper00030951; (RNAi) WBPaper00036019
- par-4: (allele) WBPaper00038098
- ina-1: (RNAi) WBPaper00030951
- tomm-22: (RNAi) WBPaper00030951
- F16B4.6: (RNAi) WBPaper00030951
- gtf-2F1: (RNAi) WBPaper00030951
- C08F8.2: (RNAi) WBPaper00030951
- pha-4 (Defective pharyngeal development protein 4): (RNAi) WBPaper00036019
- rrp-1: (RNAi) WBPaper00030951
- tag-335: (RNAi) WBPaper00030951; (RNAi) WBPaper00036019
- cyc-2.1: (RNAi) WBPaper00036019
- fkh-6: (RNAi) WBPaper00030951; (RNAi) WBPaper00036019
- snr-4: (RNAi) WBPaper00030951
- vha-4: (RNAi) WBPaper00030951
- jmjc-1: (RNAi) WBPaper00064339
- pie-1: (allele) WBPaper00003363; (RNAi) WBPaper00027745
- nmt-1: (RNAi) WBPaper00030951
- sca-1: (RNAi) WBPaper00030951
- aat-4 (Amino acid transporter): (RNAi) WBPaper00036019
- ify-1: (RNAi) WBPaper00030951; (RNAi) WBPaper00036019
- F19B6.1 (Phosphoribosyltransferase domain-containing protein;Uridine kinase): (RNAi) WBPaper00036019
- F13A2.3: (RNAi) WBPaper00036019
- vep-1: (RNAi) WBPaper00030951; (RNAi) WBPaper00064339
- klp-16: (RNAi) WBPaper00064339
- rpom-1: (RNAi) WBPaper00030951
- T05H4.4: (RNAi) WBPaper00030951
- Y82E9BR.3: (RNAi) WBPaper00030951
- F10E7.6: (RNAi) WBPaper00030951
- T19D2.3: (RNAi) WBPaper00030951
- scc-3: (RNAi) WBPaper00030951
- dut-1: (RNAi) WBPaper00036019; (RNAi) WBPaper00064339
- W03F8.4 (EKC/KEOPS complex subunit TPRKB): (RNAi) WBPaper00036019
- cdc-14: (RNAi) WBPaper00024305
- rae-1: (RNAi) WBPaper00030951; (RNAi) WBPaper00064339
- snu-66: (RNAi) WBPaper00036019
- ddx-15: (RNAi) WBPaper00030951
- egl-5: (RNAi) WBPaper00036019
- C03D6.1: (RNAi) WBPaper00030951
- nfyc-1: (RNAi) WBPaper00030951
- cyk-4: (RNAi) WBPaper00030951
- mrpl-42 (Large ribosomal subunit protein mL42): (RNAi) WBPaper00030951
- mml-1: (RNAi) WBPaper00030951
- mua-6: (RNAi) WBPaper00030951
- piki-1: (RNAi) WBPaper00006051
- czw-1: (RNAi) WBPaper00030951
- col-125: (RNAi) WBPaper00030951
- let-805: (RNAi) WBPaper00030951
- cpar-1: (RNAi) WBPaper00036019
- pro-2: (RNAi) WBPaper00030951
- sly-1: (RNAi) WBPaper00030951
- nog-1: (RNAi) WBPaper00036019
- C27F2.4: (RNAi) WBPaper00030951
- cdc-25.2: (RNAi) WBPaper00030951; (RNAi) WBPaper00036019
- sacy-1: (RNAi) WBPaper00064339
- kle-2: (RNAi) WBPaper00036019
- sox-2: (RNAi) WBPaper00036019
- mlt-2: (RNAi) WBPaper00036019
- vps-35: (RNAi) WBPaper00030951
- chp-1: (RNAi) WBPaper00030951; (RNAi) WBPaper00064339
- fath-1: (RNAi) WBPaper00036019
- C43E11.9 (60S ribosome subunit biogenesis protein NIP7 homolog): (RNAi) WBPaper00030951
- mrpl-54: (RNAi) WBPaper00030951
- rps-6: (RNAi) WBPaper00064339
- hmgr-1: (RNAi) WBPaper00030951
- clsp-1: (RNAi) WBPaper00030951
- rpb-10: (RNAi) WBPaper00064339
- attf-3: (RNAi) WBPaper00030951
- prp-8: (RNAi) WBPaper00030951
- gld-2: (RNAi) WBPaper00030951; (RNAi) WBPaper00064339
- fbf-2: (RNAi) WBPaper00030951
- C48B6.2: (RNAi) WBPaper00030951; (RNAi) WBPaper00064339
- pigs-1: (RNAi) WBPaper00030951
- Y71F9B.2: (RNAi) WBPaper00064339
- T25G3.3: (RNAi) WBPaper00030951; (RNAi) WBPaper00036019; (RNAi) WBPaper00064339
- rpa-1: (RNAi) WBPaper00030951; (RNAi) WBPaper00036019
- mrpl-24: (RNAi) WBPaper00030951; (RNAi) WBPaper00064339
- nuo-2: (RNAi) WBPaper00030951
- W09G3.7: (RNAi) WBPaper00064339
- mtr-4: (RNAi) WBPaper00036019
- rpc-1: (RNAi) WBPaper00036019
- vps-4: (RNAi) WBPaper00064339
- mcm-3: (RNAi) WBPaper00036019
- F39B1.3: (RNAi) WBPaper00006051
- sem-5: (allele) WBPaper00044058; (RNAi) WBPaper00030951
- syf-2 (Pre-mRNA-splicing factor syf-2): (RNAi) WBPaper00030951
- F28E10.4: (RNAi) WBPaper00030951
- nhr-67: (allele) WBPaper00039839; (RNAi) WBPaper00029327
- F54D5.5: (RNAi) WBPaper00030951
- drh-3: (RNAi) WBPaper00064339
- nsf-1: (RNAi) WBPaper00030951
- ceh-22: (RNAi) WBPaper00030951
- F27C1.3: (RNAi) WBPaper00030951; (RNAi) WBPaper00036019
- pro-1: (RNAi) WBPaper00030951; (RNAi) WBPaper00036019
- lag-2: (RNAi) WBPaper00030951
- nol-53: (RNAi) WBPaper00030951
- popl-1: (RNAi) WBPaper00030951
- amo-2: (allele) WBPaper00003363
- rnp-4: (RNAi) WBPaper00030951
- riok-1: (RNAi) WBPaper00030951
- rack-1: (RNAi) WBPaper00036019
- dpy-4: (allele) WBPaper00005747
- fdps-1: (RNAi) WBPaper00064339
- dpy-9: (allele) WBPaper00005747
- mog-1: (RNAi) WBPaper00030951
- pas-3: (RNAi) WBPaper00030951
- lon-3: (allele) WBPaper00005747
- rpn-10: (allele) WBPaper00049177
- trmt-6: (RNAi) WBPaper00030951; (RNAi) WBPaper00064339
- cgh-1: (allele) WBPaper00026922; (RNAi) WBPaper00030951
- dxbp-1: (RNAi) WBPaper00064339
- ndk-1: (RNAi) WBPaper00030951
- bcs-1: (RNAi) WBPaper00030951
- rtfo-1: (RNAi) WBPaper00030951
- pafo-1: (RNAi) WBPaper00030951
- dpy-11: (allele) WBPaper00005747
- ctps-1: (RNAi) WBPaper00030951
- rpb-7: (RNAi) WBPaper00030951; (RNAi) WBPaper00064339
- Y54E10A.10: (RNAi) WBPaper00036019
- sec-23 (Protein transport protein SEC23): (RNAi) WBPaper00030951
- smc-3: (RNAi) WBPaper00030951; (RNAi) WBPaper00036019
- lin-54: (RNAi) WBPaper00030951
- tba-2: (RNAi) WBPaper00036019
- F25H2.4: (RNAi) WBPaper00030951
- lpl-1: (RNAi) WBPaper00030951
- marc-2: (RNAi) WBPaper00030951
- mrps-18B (28S ribosomal protein S18-2, mitochondrial): (RNAi) WBPaper00030951
- fum-1: (RNAi) WBPaper00030951
- cbp-3: (RNAi) WBPaper00036019; (RNAi) WBPaper00005341
- hsp-3: (RNAi) WBPaper00036019
- mrps-16: (RNAi) WBPaper00030951
- unc-53: (RNAi) WBPaper00030951
- stn-1: (RNAi) WBPaper00030951; (RNAi) WBPaper00036019
- eif-3.H: (RNAi) WBPaper00030951; (RNAi) WBPaper00064339
- lin-18: (allele) WBPaper00044058
- F23B12.7: (RNAi) WBPaper00030951
- sftb-1: (RNAi) WBPaper00030951
- icd-1: (RNAi) WBPaper00030951; (RNAi) WBPaper00036019
- nhr-172: (RNAi) WBPaper00006051
- Y47G6A.5: (RNAi) WBPaper00036019
- bli-1 (Cuticle collagen bli-1): (allele) WBPaper00005747
- mrps-9: (RNAi) WBPaper00030951
- ric-7: (allele) WBPaper00040694
- spcs-2: (RNAi) WBPaper00030951
- F34D10.3: (RNAi) WBPaper00036019
- sec-12: (RNAi) WBPaper00064339
- act-1: (RNAi) WBPaper00030951
- mrpl-4 (Large ribosomal subunit protein uL4m): (RNAi) WBPaper00030951
- rbm-12: (RNAi) WBPaper00064339
- dpy-3: (allele) WBPaper00005747
- npp-4: (RNAi) WBPaper00030951
- rbpl-1: (RNAi) WBPaper00064339
- maph-1.1: (RNAi) WBPaper00036019
- C37C3.2: (RNAi) WBPaper00030951
- lin-17: (allele) WBPaper00026860; (allele) WBPaper00027345
- cye-1: (RNAi) WBPaper00064339
- Y49F6B.2: (RNAi) WBPaper00030951
- amo-1: (allele) WBPaper00003363
- knl-3: (RNAi) WBPaper00030951
- pas-4: (RNAi) WBPaper00031416
- efr-3: (RNAi) WBPaper00030951
- emb-9: (RNAi) WBPaper00030951
- gfi-2: (RNAi) WBPaper00030951
- rnr-2: (RNAi) WBPaper00030951
- let-504: (RNAi) WBPaper00030951
- ints-6: (RNAi) WBPaper00030951
- sar-1: (RNAi) WBPaper00030951
- gpap-1: (RNAi) WBPaper00064339
- psf-3: (RNAi) WBPaper00030951
- dapk-1 (Death-associated protein kinase dapk-1;non-specific serine/threonine protein kinase): (RNAi) WBPaper00064339
- F44G4.1: (RNAi) WBPaper00030951
- evl-18: (RNAi) WBPaper00036019
- soap-1: (RNAi) WBPaper00030951
- his-31: (RNAi) WBPaper00030951; (RNAi) WBPaper00036019
- icd-2: (RNAi) WBPaper00036019
- glb-4: (RNAi) WBPaper00030951
- mrpl-10: (RNAi) WBPaper00030951
- pfd-6: (RNAi) WBPaper00030951; (RNAi) WBPaper00064339
- lin-40: (RNAi) WBPaper00030951
- pabp-2: (RNAi) WBPaper00030951; (RNAi) WBPaper00064339
- tir-1: (allele) WBPaper00039901; (RNAi) WBPaper00030951
- Y48A6C.4: (RNAi) WBPaper00030951
- gop-3: (RNAi) WBPaper00030951
- eif-3.B: (RNAi) WBPaper00030951
- col-3: (RNAi) WBPaper00030951
- gkow-1 (G-patch domain and KOW motifs-containing protein homolog 1): (RNAi) WBPaper00030951
- B0412.7: (RNAi) WBPaper00036019
- mig-38 (Abnormal cell migration protein 38): (RNAi) WBPaper00030951; (RNAi) WBPaper00036019
- rab-10: (RNAi) WBPaper00030951; (RNAi) WBPaper00064339
- him-1 (Structural maintenance of chromosomes protein 1): (RNAi) WBPaper00030951; (RNAi) WBPaper00036019; (RNAi) WBPaper00064339
- klf-3: (RNAi) WBPaper00036019
- spd-2: (RNAi) WBPaper00030951; (RNAi) WBPaper00036019
- sftd-3: (RNAi) WBPaper00030951
- klp-15: (RNAi) WBPaper00064339
- gpr-2: (RNAi) WBPaper00030951; (RNAi) WBPaper00036019
- btbz-2: (RNAi) WBPaper00030951
- ifb-1: (RNAi) WBPaper00030951
- eif-3.E (Eukaryotic translation initiation factor 3 subunit E): (RNAi) WBPaper00030951; (RNAi) WBPaper00064339
- F31D4.2: (RNAi) WBPaper00030951
- rpoa-2: (RNAi) WBPaper00064339
- dad-1: (RNAi) WBPaper00030951
- aex-5: (RNAi) WBPaper00036019
- atad-3: (RNAi) WBPaper00030951
- vab-10: (allele) WBPaper00006290; (RNAi) WBPaper00030951; (RNAi) WBPaper00036019; 1 more
- let-526: (RNAi) WBPaper00030951; (RNAi) WBPaper00036019; (RNAi) WBPaper00064339
- lon-2: (allele) WBPaper00005747
- cir-1: (RNAi) WBPaper00064339
- rbm-28: (RNAi) WBPaper00030951
- eif-6: (RNAi) WBPaper00030951
- ssb-1: (RNAi) WBPaper00030951
- jph-1: (RNAi) WBPaper00036041
- aars-1 (Alanine--tRNA ligase, mitochondrial): (RNAi) WBPaper00030951
- nrf-6: (RNAi) WBPaper00030951
- ears-1: (RNAi) WBPaper00064339
- rba-1: (RNAi) WBPaper00064339
- lpr-5 (Lipocalin domain-containing protein): (RNAi) WBPaper00030951
- unc-14: (allele) WBPaper00036072
- snr-7: (RNAi) WBPaper00030951
- rpl-31: (RNAi) WBPaper00064339
- vha-10: (RNAi) WBPaper00030951
- nxt-1: (RNAi) WBPaper00030951
- vps-37: (RNAi) WBPaper00030951
- F25H8.2 (H/ACA ribonucleoprotein complex non-core subunit NAF1): (RNAi) WBPaper00030951
- hmgs-1: (RNAi) WBPaper00030951
- mex-6: (RNAi) WBPaper00005735
- air-2: (RNAi) WBPaper00036019
- lsy-12 (Histone acetyltransferase lsy-12): (RNAi) WBPaper00030951
- cey-2: (RNAi) WBPaper00064339
- inx-9: (RNAi) WBPaper00030951
- anr-11: (RNAi) WBPaper00030951
- mag-1 (Protein mago nashi homolog): (RNAi) WBPaper00064339
- D1046.2 (C2H2-type domain-containing protein): (RNAi) WBPaper00030951
- npl-4.2: (RNAi) WBPaper00030951
- ndub-7: (RNAi) WBPaper00064339
- mcm-6: (RNAi) WBPaper00036019
- sec-24.1: (RNAi) WBPaper00030951
- ccf-1 (CCR4-NOT transcription complex subunit 7): (RNAi) WBPaper00030951
- eps-8 (SAM domain-containing protein;SH3 domain-containing protein): (RNAi) WBPaper00030951
- eif-2Bbeta (Translation initiation factor eIF2B subunit beta): (RNAi) WBPaper00030951; (RNAi) WBPaper00064339
- stc-1: (RNAi) WBPaper00030951
- cdk-12 (Cyclin-dependent kinase 12): (RNAi) WBPaper00030951
- unc-52: (RNAi) WBPaper00030951
- fat-7: (RNAi) WBPaper00030951
- Y34D9A.7: (RNAi) WBPaper00064339
- ZC434.4: (RNAi) WBPaper00036019
- nkb-1: (RNAi) WBPaper00030951; (RNAi) WBPaper00064339
- dpy-2: (allele) WBPaper00005747
- dph-2: (allele) WBPaper00005747
- Y23H5B.5: (RNAi) WBPaper00064339
- ZK686.3: (RNAi) WBPaper00030951
- gtf-2E2: (RNAi) WBPaper00030951
- rab-1: (RNAi) WBPaper00030951
- sng-1: (allele) WBPaper00039786
- ZK795.3: (RNAi) WBPaper00030951
- gtf-2F2 (General transcription factor IIF subunit 2): (RNAi) WBPaper00030951
- spcs-1: (RNAi) WBPaper00030951
- gars-1 (Glycine--tRNA ligase): (RNAi) WBPaper00030951
- crn-1: (RNAi) WBPaper00030951; (RNAi) WBPaper00064339
- ddx-46 (ATP-dependent RNA helicase PRP5/DDX46/KHDC4 KH domain-containing protein;RNA helicase): (RNAi) WBPaper00030951
- acdh-13: (RNAi) WBPaper00030951
- snpc-3.4 (snRNA-activating protein complex subunit 3): (RNAi) WBPaper00030951
- mat-3: (RNAi) WBPaper00030951
- str-161: (RNAi) WBPaper00030951
- cyc-1: (RNAi) WBPaper00064339
- idha-1: (RNAi) WBPaper00030951; (RNAi) WBPaper00064339
- par-2: (RNAi) WBPaper00005735
- lin-1: (allele) WBPaper00004481; (allele) WBPaper00038408
- C47E12.2: (RNAi) WBPaper00030951
- rme-8: (RNAi) WBPaper00030951
- ndub-3: (RNAi) WBPaper00030951
- fos-1: (RNAi) WBPaper00030951; (RNAi) WBPaper00036019
- dlat-1: (RNAi) WBPaper00030951
- C43H6.4: (RNAi) WBPaper00036019
- nath-10: (RNAi) WBPaper00036019
- F23F1.5: (RNAi) WBPaper00030951
- lmn-1: (RNAi) WBPaper00005158; (RNAi) WBPaper00064339
- taf-4: (RNAi) WBPaper00064339
- swsn-3: (RNAi) WBPaper00030951
- F10E9.4: (RNAi) WBPaper00030951; (RNAi) WBPaper00036019
- smgl-2: (RNAi) WBPaper00030951
- linc-109: (RNAi) WBPaper00030951
- tftc-3: (RNAi) WBPaper00030951
- lam-2: (RNAi) WBPaper00036019
- mrpl-2: (RNAi) WBPaper00030951
- kvs-1: (RNAi) WBPaper00005801
- gbf-1: (RNAi) WBPaper00030951; (RNAi) WBPaper00036019
- mdt-26: (RNAi) WBPaper00030951
- nduf-9: (RNAi) WBPaper00030951
- snpc-4: (RNAi) WBPaper00064339
- hlh-3: (RNAi) WBPaper00036019
- adk-1: (RNAi) WBPaper00030951
- hsp-110: (RNAi) WBPaper00030951
- sds-22 (Protein phosphatase 1 regulatory subunit SDS22 homolog): (RNAi) WBPaper00030951
- kbp-3: (RNAi) WBPaper00030951; (RNAi) WBPaper00036019
- grdn-1 (Girdin homolog): (RNAi) WBPaper00030951
- W03F9.2: (RNAi) WBPaper00030951
- mma-1: (RNAi) WBPaper00030951
- ccdc-55: (RNAi) WBPaper00030951
- bed-1 (BED-type domain-containing protein): (RNAi) WBPaper00030951
- aff-1 (Cell fusion protein aff-1): (RNAi) WBPaper00030951
- him-10: (RNAi) WBPaper00030951; (RNAi) WBPaper00036019
- mrps-5: (RNAi) WBPaper00030951
- gon-1: (RNAi) WBPaper00036019
- rps-21: (RNAi) WBPaper00036019
- hsp-60: (RNAi) WBPaper00036019
- chc-1: (RNAi) WBPaper00030951
- cct-7: (RNAi) WBPaper00030951
- vha-2: (RNAi) WBPaper00030951
- mex-5: (RNAi) WBPaper00005735
- let-611: (RNAi) WBPaper00036019
- exos-7: (RNAi) WBPaper00030951
- mrps-27: (RNAi) WBPaper00030951
- dyn-1: (RNAi) WBPaper00030951
- snr-6: (RNAi) WBPaper00030951
- zipt-11: (RNAi) WBPaper00030951; (RNAi) WBPaper00064339
- C18A3.3: (RNAi) WBPaper00030951
- mdh-2: (RNAi) WBPaper00030951
- rpb-6: (RNAi) WBPaper00030951
- B0207.6: (RNAi) WBPaper00064339
- ints-7: (RNAi) WBPaper00030951
- clec-38: (allele) WBPaper00031828
- rpc-25: (RNAi) WBPaper00030951
- F42C5.9: (RNAi) WBPaper00030951
- cct-3: (RNAi) WBPaper00036019
- mys-1: (RNAi) WBPaper00030951
- mrpl-47: (RNAi) WBPaper00064339
- ptc-1: (RNAi) WBPaper00030951
- lon-1: (allele) WBPaper00005747
- pold-1: (RNAi) WBPaper00030951
- spt-16: (RNAi) WBPaper00064339
- ant-1.4 (ADP/ATP translocase): (RNAi) WBPaper00030951
- pxf-1: (RNAi) WBPaper00036019
- Y48G1C.8: (RNAi) WBPaper00030951
- ppcd-1: (RNAi) WBPaper00030951
- unc-15: (RNAi) WBPaper00030951
- T23D8.3: (RNAi) WBPaper00036019
- mrps-11: (RNAi) WBPaper00030951
- ceh-14: (RNAi) WBPaper00025069
- rsl-24D1: (RNAi) WBPaper00030951
- tsr-2: (RNAi) WBPaper00030951; (RNAi) WBPaper00036019
- noca-1: (RNAi) WBPaper00030951
- Y39B6A.3: (RNAi) WBPaper00030951
- rbm-22: (RNAi) WBPaper00036019
- eif-4A3: (RNAi) WBPaper00064339
- xnd-1: (allele) WBPaper00048566
- let-355: (RNAi) WBPaper00030951
- sas-5: (RNAi) WBPaper00030951; (RNAi) WBPaper00036019
- Y44F5A.1: (RNAi) WBPaper00030951
- top-1: (RNAi) WBPaper00030951; (RNAi) WBPaper00064339
- ceh-20: (RNAi) WBPaper00030951
- C16A3.5: (RNAi) WBPaper00030951
- sart-3: (RNAi) WBPaper00030951
- par-6: (RNAi) WBPaper00030951; (RNAi) WBPaper00005735; (RNAi) WBPaper00064339
- Y45F10D.7: (RNAi) WBPaper00036019
- nobh-1: (RNAi) WBPaper00030951; (RNAi) WBPaper00064339
- lin-44: (allele) WBPaper00027345
- par-3: (allele) WBPaper00003363; (RNAi) WBPaper00030951; (RNAi) WBPaper00005735
- lin-29: (RNAi) WBPaper00036019
- T09A5.5: (RNAi) WBPaper00030951
- let-92: (RNAi) WBPaper00036019
- itr-1: (RNAi) WBPaper00030951
- nhr-61: (RNAi) WBPaper00036019
- vps-20: (RNAi) WBPaper00030951
- rpm-1: (allele) WBPaper00004146; (allele) WBPaper00036408
- npp-9: (RNAi) WBPaper00036019
- vps-34: (RNAi) WBPaper00035284
- enol-1: (RNAi) WBPaper00030951
- aspm-1: (RNAi) WBPaper00064339
- tat-5: (RNAi) WBPaper00064339
- ect-2: (RNAi) WBPaper00030951
- hrpr-1: (RNAi) WBPaper00064339
- tbp-1: (RNAi) WBPaper00030951
- C34C12.8 (GrpE protein homolog, mitochondrial): (RNAi) WBPaper00030951
- chaf-2 (CAF1B/HIR1 beta-propeller domain-containing protein): (RNAi) WBPaper00064339
- ptp-4A2: (RNAi) WBPaper00030951
- pro-3: (RNAi) WBPaper00030951
- rpap-2: (RNAi) WBPaper00030951
- snr-5: (RNAi) WBPaper00030951
- epg-8: (allele) WBPaper00042320
- vab-3 (Paired box protein 6 homolog): (RNAi) WBPaper00025069
- unc-68: (allele) WBPaper00036072
- nfs-1: (RNAi) WBPaper00064339
- tra-2: (RNAi) WBPaper00030951
- dnj-22: (RNAi) WBPaper00030951
- cyk-1: (RNAi) WBPaper00030951
- copb-1: (RNAi) WBPaper00030951
- asd-2 (K Homology domain-containing protein;RNA-binding protein asd-2): (RNAi) WBPaper00030951
- Y49E10.21: (RNAi) WBPaper00030951
- arl-1 (ADP-ribosylation factor-like protein 1): (RNAi) WBPaper00030951

Phenotype: pattern of transgene expression variant
Any variation in the cellular or subcellular pattern of expression of a gene product produced by exogenous DNA that has been introduced into the organism compared to its expression in control animals.
Identifier: WBPhenotype:0000961
Parent terms: is a pattern of gene expression variant; is a transgene expression variant
Child terms with annotated genes: transgene subcellular localization variant (1242); ectopic expression transgene (154)
